Organism: Macaca mulatta
Source: Gene Ontology annotations
Aspect: biological process
Further genes annotated only to more specific terms: 934
Evidence codes: IEA electronic annotation

Genes annotated directly: involved in, IEA (9):
WNK1, WNK2, ITGB1, ATP6V1A, STK39, DRD2, APPL2, F7E5P0, WNK4

GO term: homeostatic process
Any biological process involved in the maintenance of an internal steady state. Homeostasis allows cells and organisms to maintain stable internal conditions despite varying external conditions.
Identifier: GO:0042592
Synonyms: homeostasis
Parent terms: is a biological_process
Child terms with annotated genes: cellular homeostasis (496); multicellular organismal-level homeostasis (291); chemical homeostasis (625)
